GO term: ribose phosphate diphosphokinase activity
Species: Homo sapiens
Database: Gene Ontology annotations
Description: Catalysis of the reaction: D-ribose 5-phosphate + ATP = 5-phospho-alpha-D-ribose 1-diphosphate + AMP + 2 H+.
Identifier: GO:0004749
Synonyms: ribose-phosphate pyrophosphokinase activity
Parent terms: is a diphosphotransferase activity
Aspect: molecular function
Evidence codes: EXP inferred from experiment; IBA biological aspect of ancestor; IDA direct assay; IEA electronic annotation; IMP mutant phenotype; ISS sequence or structural similarity; NAS non-traceable author statement; TAS traceable author statement

Genes annotated directly (3):
- PRPS1 (phosphoribosyl pyrophosphate synthetase 1): enables, IMP PMID:12847698; IDA PMID:16939420; IMP PMID:17701896; IDA PMID:17701900; 3 more
- PRPS1L1 (phosphoribosyl pyrophosphate synthetase 1 like 1): enables, NAS PMID:2168892; IEA; ISS; IBA
- PRPS2 (phosphoribosyl pyrophosphate synthetase 2): enables, TAS PMID:2538352; IDA PMID:37248548; IDA PMID:40295500; IDA PMID:8387514; 3 more
